Phenotype: resistance to chemicals: decreased (artesunate)
Species: Saccharomyces cerevisiae S288C
Database: Saccharomyces Genome Database phenotype annotations
Parent terms: is a resistance to chemicals: decreased

Genes whose perturbation gives this phenotype (5):
- MSN2 (stress-responsive transcriptional activator MSN2): null, classical genetics PMID:17156010
- MSN4 (stress-responsive transcriptional activator MSN4): null, classical genetics PMID:17156010
- PDR1 (drug-responsive transcription factor PDR1): null, classical genetics PMID:17156010
- PDR5 (ATP-binding cassette multidrug transporter PDR5): null, classical genetics PMID:17156010
- TPO1 (polyamine transporter TPO1): null, classical genetics PMID:17156010
